# GOBP_LEUKOCYTE_MEDIATED_IMMUNITY

Organism: Mus musculus
Source: MSigDB 2026.2.Mm, GO biological process

leukocyte mediated immunity

Members (539):
4930438A08Rik, 6030468B19Rik, Abr, Ace, Adora2b, Adora3, Ager, Ahr, AI182371, Aicda, Aire, Anxa3, Ap1g1, Aplf, Arg1, Arid5a, Arl8b, Arrb2, Atad5, Azgp1, B2m, Batf, Bcl10, Bcl3, Bcl6,
Bcr, Bid, Bst2, Btk, Btla, C1qa, C1qb, C1qc, C1ra, C1rb, C1s1, C1s2, C2, C3, C4a, C4b, C4bp, Cadm1, Calhm6, Card9, Cbl, Ccl2, Ccl3, Ccr2, Ccr6,
Cd160, Cd177, Cd19, Cd1d1, Cd2, Cd226, Cd24a, Cd274, Cd28, Cd300a, Cd300lb, Cd40, Cd40lg, Cd46, Cd55, Cd55b, Cd7, Cd70, Cd74, Cd80, Cd81, Cd84, Cd8a, Cd96, Ceacam1,
Cebpg, Cfh, Chga, Clcf1, Clec12b, Clec2d, Clec4g, Clec7a, Clnk, Coro1a, Cr1l, Cr2, Crhr1, Crk, Crp, Crtam, Csf2rb, Csf2rb2, Ctsc, Ctsg, Ctsh, Cx3cr1, Cxcl1, Cxcl5, Cyrib,
D6Wsu163e, Dao, Dbh, Ddx1, Ddx21, Dennd1b, Dhx36, Dnase1, Dnase1l3, Dpp4, Dusp22, Ebag9, Elane, Emp2, Ephb6, Ercc1, Exo1, Exosc3, Exosc6, F2, F2rl1, Fadd, Fas, Fbxo38, Fcer1a,
Fcer1g, Fcer2a, Fcgr1, Fcgr2b, Fcgr3, Fcgr4, Fcmr, Fcrlb, Fes, Fgr, Foxf1, Foxj1, Foxp3, Fut7, Fzd5, Gab2, Gata1, Gata2, Gata3, Gfer, Gfus, Gimap3, Gimap5, Gm42742, Gnai1,
Gnaq, Gpr15lg, Grb2, Grp, Gzmb, Gzmc, Gzmm, H2-D1, H2-DMa, H2-K1, H2-M1, H2-M10.1, H2-M11, H2-M2, H2-M3, H2-M9, H2-Q10, H2-Q6, H2-Q7, H2-T23, H2-T24, H2-T3, H60b, H60c, Havcr2,
Hc, Hcst, Hfe, Hmces, Hmgb1, Hmox1, Hprt1, Hpx, Hspa8, Hspd1, Icam1, Icosl, Ifnb1, Ifng, Igf2, Igha, Ighd, Ighe, Ighg1, Ighg2b, Ighg2c, Ighg3, Ighm, Ighv1-11, Ighv1-12,
Ighv1-15, Ighv1-16, Ighv1-22, Ighv1-23, Ighv1-24, Ighv1-26, Ighv1-31, Ighv1-34, Ighv1-39, Ighv1-4, Ighv1-42, Ighv1-43, Ighv1-47, Ighv1-5, Ighv1-50, Ighv1-53, Ighv1-54, Ighv1-55, Ighv1-56, Ighv1-58, Ighv1-61, Ighv1-62-3, Ighv1-63, Ighv1-64, Ighv1-66,
Ighv1-67, Ighv1-7, Ighv1-72, Ighv1-75, Ighv1-76, Ighv1-77, Ighv1-78, Ighv1-80, Ighv1-81, Ighv1-82, Ighv1-84, Ighv1-85, Ighv10-1, Ighv10-3, Ighv11-1, Ighv11-2, Ighv12-3, Ighv13-2, Ighv14-1, Ighv14-2, Ighv14-3, Ighv14-4, Ighv16-1, Ighv2-2, Ighv2-3,
Ighv2-4, Ighv2-5, Ighv2-6, Ighv2-6-8, Ighv2-7, Ighv2-9, Ighv2-9-1, Ighv3-1, Ighv3-3, Ighv3-4, Ighv3-5, Ighv3-6, Ighv3-8, Ighv4-1, Ighv5-12, Ighv5-12-4, Ighv5-16, Ighv5-17, Ighv5-4, Ighv5-6, Ighv5-9, Ighv6-3, Ighv6-4, Ighv6-5, Ighv6-6,
Ighv6-7, Ighv8-11, Ighv8-12, Ighv8-13, Ighv8-2, Ighv8-4, Ighv8-5, Ighv8-6, Ighv8-8, Ighv8-9, Ighv9-1, Ighv9-2, Ighv9-3, Ighv9-4, Iglc1, Iglc2, Iglc3, Igll1, Il12a, Il12b, Il13, Il13ra2, Il18, Il18r1, Il18rap,
Il1b, Il1r1, Il2, Il20rb, Il21, Il23a, Il23r, Il27ra, Il2rb, Il4, Il4i1, Il4ra, Il6, Il7r, Il9, Il9r, Inpp5d, Irak4, Irf7, Itgam, Itgb2, Itgb2l, Jag1, Jagn1, Jak3,
Kctd9, Kdm5d, Kif5b, Kit, Klhl22, Klrb1, Klrb1a, Klrb1b, Klrb1c, Klrb1f, Klrc1, Klrc2, Klrc3, Klrd1, Klre1, Klri1, Klri2, Klrk1, Kmt2e, Kmt5b, Kmt5c, Lag3, Lamp1, Lao1, Lep,
Lgals9, Lig4, Lta, Lyn, Lypd10, Lypd11, Lyst, Mad2l2, Malt1, Map3k7, Mapk3, Mavs, Milr1, Mir181b-1, Mir181b-2, Mlh1, Mpo, Mr1, Mrgprb1, Mrgprb2, Mrgprx2, Ms4a2, Msh2, Msh6, Muc4,
Myd88, Myo1f, Myo1g, Nbn, Ncf1, Nckap1l, Ndfip1, Ndst2, Nectin2, Nectin4, Nfkbiz, Nkg7, Nlrp3, Nlrp6, Nmu, Nmur1, Nod2, Nr4a3, Nsd2, P2rx7, Parp3, Paxip1, Pcyox1l, Pcyt1a, Pdcd1,
Pdpk1, Pi4k2a, Pik3c3, Pik3cb, Pik3r1, Pik3r6, Pirb, Pla2g3, Plcg2, Pld2, Plekhm2, Pms2, Pnp, Pomc, Ppp3cb, Pram1, Prdx1, Prf1, Prkaa1, Prkcd, Prkcz, Ptafr, Ptpn6, Ptprc, Pvr,
Rab27a, Rab44, Rabgef1, Rac2, Raet1d, Raet1e, Rasgrp1, Rasgrp4, Rftn1, Rif1, Rigi, Ripk3, Rnf168, Rnf19b, Rnf8, Rsad2, Sanbr, Sash3, Scimp, Scn11a, Scnn1b, Sectm1a, Sectm1b, Sell, Serpinb9,
Serpinb9b, Serpinb9c, Serpinb9d, Serpinb9e, Serpinb9f, Serpinb9g, Serpinb9h, Sh2d1a, Sh2d1b1, Sh2d1b2, Shld1, Shld2, Shld3, Slamf1, Slamf6, Slc11a1, Slc15a4, Slc18a2, Slc22a13, Slfn2, Smad7, Snap23, Snx4, Sphk2, Spi1,
Spn, Spon2, Stap1, Stat5a, Stat5b, Stat6, Stx11, Stx4a, Stx7, Stxbp1, Stxbp2, Stxbp3, Supt6, Susd4, Swap70, Syk, Tac1, Tap1, Tap2, Tbx21, Tcirg1, Tfrc, Tgfb1, Ticam1, Tigit,
Tlr2, Tlr3, Tlr4, Tlr9, Tnf, Tnfrsf14, Tnfrsf1b, Tnfsf13, Tnfsf4, Traf2, Traf3ip2, Traf6, Trem1, Trem2, Trem3, Treml4, Trex1, Trp53bp1, Trpm4, Tusc2, Tyrobp, Ufl1, Ulbp1, Unc13d, Ung,
Usp5, Vamp2, Vamp8, Vav1, Vsir, Was, Wdr1, Xcl1, Xrcc4, Ywhag, Ywhaz, Zbtb1, Zp3, Zp3r

Exact source: GO:0002443
